GO term: regulation of DNA biosynthetic process
Species: Drosophila melanogaster
Database: Gene Ontology annotations
Description: Any process that modulates the frequency, rate or extent of DNA biosynthetic process.
Identifier: GO:2000278
Synonyms: regulation of DNA anabolism; regulation of DNA biosynthesis; regulation of DNA formation; regulation of DNA synthesis
Parent terms: is a regulation of macromolecule biosynthetic process; is a regulation of DNA metabolic process
Regulates: regulates DNA biosynthetic process
Child terms with annotated genes: positive regulation of DNA biosynthetic process (1)
Aspect: biological process
Evidence codes: IDA direct assay

Genes annotated directly (1):
- Dref (DNA replication-related element factor): involved in, IDA PMID:11585906

Further genes annotated to more specific terms (1):
- mtSSB (mitochondrial single stranded DNA-binding protein)
